Organism: Homo sapiens
Source: Human Phenotype Ontology gene annotations

Genes with this phenotype in their diseases (15):
- ABCA3 (ATP binding cassette subfamily A member 3): Idiopathic pulmonary fibrosis (ORPHA:2032, frequent); interstitial lung disease due to ABCA3 deficiency (OMIM:610921, 1/23)
- ATP11A (ATPase phospholipid transporting 11A): Idiopathic pulmonary fibrosis (ORPHA:2032, frequent)
- DPP9 (dipeptidyl peptidase 9): Idiopathic pulmonary fibrosis (ORPHA:2032, frequent)
- DSP (desmoplakin): Idiopathic pulmonary fibrosis (ORPHA:2032, frequent)
- FAM13A (family with sequence similarity 13 member A): Idiopathic pulmonary fibrosis (ORPHA:2032, frequent)
- MUC5B (mucin 5B, oligomeric mucus/gel-forming): Idiopathic pulmonary fibrosis (ORPHA:2032, frequent); interstitial lung disease 2 (OMIM:178500)
- PARN (poly(A)-specific ribonuclease): Idiopathic pulmonary fibrosis (ORPHA:2032, frequent)
- POT1 (protection of telomeres 1): pulmonary fibrosis and/or bone marrow failure syndrome, telomere-related, 8 (OMIM:620367, 4/4)
- RTEL1 (regulator of telomere elongation helicase 1): Idiopathic pulmonary fibrosis (ORPHA:2032, frequent); pulmonary fibrosis and/or bone marrow failure, Telomere-related, 3 (OMIM:616373)
- SFTPA1 (surfactant protein A1): Idiopathic pulmonary fibrosis (ORPHA:2032, frequent); interstitial lung disease 1 (OMIM:619611, 1/2)
- SFTPA2 (surfactant protein A2): Idiopathic pulmonary fibrosis (ORPHA:2032, frequent); interstitial lung disease 2 (OMIM:178500)
- SFTPC (surfactant protein C): Idiopathic pulmonary fibrosis (ORPHA:2032, frequent); interstitial lung disease 2 (OMIM:178500)
- STN1 (STN1 subunit of CST complex): Idiopathic pulmonary fibrosis (ORPHA:2032, frequent)
- TERC (telomerase RNA component): Idiopathic pulmonary fibrosis (ORPHA:2032, frequent); interstitial lung disease 2 (OMIM:178500)
- TERT (telomerase reverse transcriptase): pulmonary fibrosis and/or bone marrow failure, Telomere-related, 1 (OMIM:614742, 34/57); Idiopathic pulmonary fibrosis (ORPHA:2032, frequent); interstitial lung disease 2 (OMIM:178500)

Phenotype: Usual interstitial pneumonia
Temporal and spatial heterogeneity in lungs based on presence of fibrosis and honeycombing.
Identifier: HP:0031950
Parent terms: is a Abnormal pulmonary interstitial morphology
